ATP metabolic process
Candida tropicalis MYA-3404, Gene Ontology annotations

The chemical reactions and pathways involving ATP, adenosine triphosphate, a universally important coenzyme and enzyme regulator.

Identifier: GO:0046034
Synonyms: ATP metabolism
Parent terms: is a nucleoside triphosphate metabolic process; is a purine ribonucleotide metabolic process; is a purine ribonucleoside triphosphate metabolic process
Child terms with annotated genes: glycolytic process (12); ATP biosynthetic process (19)
Aspect: biological process
Evidence codes: IEA electronic annotation

Genes annotated directly (3):
- TFP1 (H(+)-transporting V1 sector ATPase subunit A): acts upstream of or within, IEA
- VMA2 (H(+)-transporting V1 sector ATPase subunit B): acts upstream of or within, IEA
- ATP1 (F1F0 ATP synthase subunit alpha): acts upstream of or within, IEA

Further genes annotated to more specific terms (30):
- PMR1 (Ca(2+)/Mn(2+)-transporting P-type ATPase)
- GPM1 (phosphoglycerate mutase)
- CTRG_01398 (putative acid anhydride hydrolase)
- ENO1 (phosphopyruvate hydratase)
- CTRG_00007 (F1F0 ATP synthase subunit e)
- ENA2 (Na(+)-exporting P-type ATPase)
- PGK1 (phosphoglycerate kinase)
- PMA1 (H(+)-exporting P2-type ATPase)
- CTRG_04987 (uncharacterized protein)
- PGI1 (glucose-6-phosphate isomerase)
- ATP7 (F1F0 ATP synthase subunit d)
- CTRG_04991 (sodium transport ATPase 2)
- ATP20 (F1F0 ATP synthase subunit g)
- ATP16 (F1F0 ATP synthase subunit delta)
- FBA1 (fructose-bisphosphate aldolase)
- CTRG_04268 (ubiquinol--cytochrome-c reductase subunit 10)
- CDC19 (pyruvate kinase)
- PDA1 (pyruvate dehydrogenase (acetyl-transferring) subunit E1 alpha)
- CRP1 (Crp1p)
- GPM2 (Gpm2p)
- GLK1 (glucokinase)
- ATP3 (F1F0 ATP synthase subunit gamma)
- PFK1 (6-phosphofructokinase subunit alpha)
- CCC2 (Cu(2+)-transporting P-type ATPase)
- ATP5 (F1F0 ATP synthase subunit 5)
- PFK2 (6-phosphofructokinase subunit beta)
- CTRG_04184 (enolase 1)
- ATP2 (F1F0 ATP synthase subunit beta)
- CTRG_04858 (uncharacterized protein)
- ATP4 (F1F0 ATP synthase subunit 4)
